THAP6 (THAP domain containing 6)
Homo sapiens, ChEA3 tissue library, retina

Content: genes co-expressed with the factor in samples of this tissue

Co-expressed genes (300):
GATAD1, PLG, CFL1P1, DBT, TCEANC2, RPP14, ALG9, ZC3H8, CCDC90B, RP11-646I6.3, MTERF1, POLR1HASP, RP11-226E21.4, SEPTIN14, GABPB2, ZNF619, C4orf17, CEP43, STK31, RP11-111M22.2, IBA57, RHD, RP5-1198O20.5, NUDT16L2P, TAMM41,
ZNF37BP, DRC8, AC010980.2, HIBCH, EFCAB3, CC2D2B, PLA2G4F, NUBPL, FCRL1, KIN, SLC35A3, ENTPD1, CCDC81, ABHD18, AC004076.7, C15orf40, TEX35, PACRGL, C12orf60, ZDHHC15, SERTAD4BP, SLC25A40, TPCN2, ODF2L, KLRG1,
RP11-678L1.1, ZKSCAN3, GPALPP1, TBCK, NOX5, SEPTIN7P2, C2orf92, PGBD4, UBE3D, ZNF273, NME9, RP11-169L17.3, MTCYBP14, USP33, DTWD1, FRA10AC1, ZNF788P, SPP2, AC024560.3, FMO5, CCDC171, TTC34, DUSP11, GPR83, ERI1,
SLC18A1, FCRL3, ZBTB8B, CCDC83, KPNA5, ZNF891, LYRM7, RDH16, AP002962.1, INTU, RPAP2, KRABD5, EPS15P1, SNIP1, HEMK1, RP5-1063M23.3, AMD1P4, FER, PDE1B, TPTE2P2, CYP2E1, PUS7L, GBP5, LINS1, ZNF620,
NOPCHAP1, ZNF19, FLG2, CEP63, FER1L5, SLC22A25, ANKUB1, HINFP, IRGM, MIPOL1, ACOXL, LRP2BP, DFFB, TPRXL, CLEC2D, RP11-47I22.4, NEK5, KHDC1, GLB1L3, METTL6, TLL2, RP11-568K15.1, SULT1C5P, ADGRF5P1, ZNF200,
RP11-386I23.1, BLOC1S6, RP11-484L7.1, SPEF2, NANOG, PRDM7, GK5, SPATA6L, CHP2, GOLGA2P5, PGBD2, FAM241A, DELEC1, SMIM31, SFXN2, IGSF6, C8orf34, RP11-597D13.7, F2RL3, EFHB, RNASEL, RP11-536C10.3, CDKL3, RP11-749H20.3, MARCKSL1P2,
ADAT2, ZNF445, HTRA4, ZNF429, ZNF169, LILRB4, TMEM45A, LINC00680, DNAH6, TSEN2, CEP164P1, PATE2, ITGAX, DHRS2, DNAH11, VENTX, CFTR, GFI1B, CFAP107, AL365202.1, NME7, ACSBG1, KIAA1328, KCNV1, POU5F2,
REDIC1, SPINK9, CYP4A11, FCRL2, AFG1L, SLC52A1, KATNAL2, ZNG1F, RP11-484L7.2, AC007040.11, RP1-274L7.4, ZNF430, C1QTNF9, RPL7L1P10, XRCC2, TTC6, RP11-9J18.1, ZNF268, EFHC1, GPR137C, LDHAL6CP, RP4-569D19.5, RPS6KA5, ZG16, RP11-407P18.1,
LIN28A, BTN1A1, TYW5, FIRRM, ARPP21, ABCB4, ZNF471, HOOK3, FOXD4L5, KIAA2012, CYSLTR2, UPP2, DMAC2L, EFCAB5, PATE4, GBP6, PRDM14, ARHGAP15, ZNF225, TRPM6, FRK, ZNF37A, TSPAN19, ZNF595, BMS1P17,
ACADSB, LMNTD1, ENPP7P8, AGBL4, ZNF774, NPAP1, RPS4XP5, MORN3, CYP4F8, ALG14, CRACR2A, SIDT1, SAMD3, MCM9, EFCAB12, HLA-DOA, COX18, HSPBAP1, SPN, HLA-DQA1, ZNF812P, LAX1, TMEM68, AC008072.1, ZNF480,
C9orf85, CCDC30, CIMIP5, CA5A, ACBD7, MBD5, FGD2, ZNF546, ZNF26, USHBP1, HLA-L, BCORP1, IYD, EPPIN, BET1, TERF1, PPHLN1, TLR10, FCAR, ADGRD1, CD3G, HTN1, TPTE2P6, LTO1, FAM181B,
PCDHA4, FCRLA, RP11-203I2.2, RP11-15J10.8, PTPN20, FSIP2, LHCGR, ESYT3, ABCA9, MEIG1, CYP46A1, RP11-10O17.1, LRRC74B, DIPK2B, DUSP19, PAAF1, KANSL1L, OFCC1, NBPF9, ASB3, RP11-153I24.5, NXNL2, ARL10, ZNF333, KCTD18
